PHENACEMIDE
Homo sapiens, DGIdb

Targets (11):
- SCN10A (sodium voltage-gated channel alpha subunit 10): blocker; ChEMBL
- SCN11A (sodium voltage-gated channel alpha subunit 11): blocker; ChEMBL
- SCN1A (sodium voltage-gated channel alpha subunit 1): blocker; ChEMBL, TEND, TdgClinicalTrial
- SCN2A (sodium voltage-gated channel alpha subunit 2): blocker; ChEMBL
- SCN3A (sodium voltage-gated channel alpha subunit 3): blocker; ChEMBL
- SCN4A (sodium voltage-gated channel alpha subunit 4): blocker; ChEMBL
- SCN5A (sodium voltage-gated channel alpha subunit 5): blocker; ChEMBL
- SCN7A (sodium voltage-gated channel alpha subunit 7): blocker; ChEMBL
- SCN8A (sodium voltage-gated channel alpha subunit 8): blocker; ChEMBL
- SCN9A (sodium voltage-gated channel alpha subunit 9): blocker; ChEMBL
- XK (X-linked Kx blood group antigen, Kell and VPS13A binding protein): TTD
